Organism: Homo sapiens
Source: Human Phenotype Ontology gene annotations

Genes in whose patients this phenotype was looked for and not seen (2):
- CACNA1D (calcium voltage-gated channel subunit alpha1 D): sinoatrial node dysfunction and deafness (OMIM:614896, 0/6)
- GNB2 (G protein subunit beta 2): sick sinus syndrome 4 (OMIM:619464, 0/11)

Further genes annotated to more specific terms (12):
- RNU6ATAC (RNA, U6atac small nuclear)
- GJA5 (gap junction protein alpha 5)
- TFR2 (transferrin receptor 2)
- IRX5 (iroquois homeobox 5)
- SVIL (supervillin)
- PRKAG2 (protein kinase AMP-activated non-catalytic subunit gamma 2)
- LAMP2 (lysosome associated membrane protein 2)
- SAA1 (serum amyloid A1)
- JUP (junction plakoglobin)
- TMEM43 (transmembrane protein 43)
- ALPK3 (alpha kinase 3)
- PKP2 (plakophilin 2)

Phenotype: Abnormal QRS complex
An anomaly of the complex formed by the Q, R, and S waves, which occur in rapid succession on the electrocardiogram.
Identifier: HP:0025074
Parent terms: is a Abnormal EKG
Child terms with annotated genes: Prolonged QRS complex (8); Abnormal QRS voltage (4)
